# TGF-beta receptor signaling

Organism: Rattus norvegicus
Source: NCI-Nature Pathway Interaction Database, Enrichment Map gene sets
Note: members projected from human orthologs

Genes (48):
- Tgfbr3 (transforming growth factor beta receptor 3)
- Ccn2 (cellular communication network factor 2)
- Pml (PML nuclear body scaffold)
- Zfyve16 (zinc finger FYVE-type containing 16)
- Dact2 (dishevelled-binding antagonist of beta-catenin 2)
- Eif2a (eukaryotic translation initiation factor 2A)
- Smurf1 (SMAD specific E3 ubiquitin protein ligase 1)
- Xiap (X-linked inhibitor of apoptosis)
- Ppp1r15a (protein phosphatase 1, regulatory subunit 15A)
- Ppp2ca (protein phosphatase 2 catalytic subunit alpha)
- Smurf2 (SMAD specific E3 ubiquitin protein ligase 2)
- Itch (itchy E3 ubiquitin protein ligase)
- Nedd4l (NEDD4 like E3 ubiquitin protein ligase)
- Zfyve9 (zinc finger FYVE-type containing 9)
- Smad4 (SMAD family member 4)
- Tgfbrap1 (transforming growth factor, beta receptor associated protein 1)
- Dynlrb1 (dynein light chain roadblock-type 1)
- Arrb2 (arrestin, beta 2)
- Ywhae (tyrosine 3-monooxygenase/tryptophan 5-monooxygenase activation protein, epsilon)
- Shc1 (SHC adaptor protein 1)
- Rnf111 (ring finger protein 111)
- Axin1 (axin 1)
- Ppp2cb (protein phosphatase 2 catalytic subunit beta)
- Tab2 (TGF-beta activated kinase 1/MAP3K7 binding protein 2)
- Grb2 (growth factor receptor bound protein 2)
- Strap (serine/threonine kinase receptor associated protein)
- Smad2 (SMAD family member 2)
- Tgfbr2 (transforming growth factor, beta receptor 2)
- Bambi (BMP and activin membrane-bound inhibitor)
- Tgfb1 (transforming growth factor, beta 1)
- Smad3 (SMAD family member 3)
- Pdpk1 (3-phosphoinositide dependent protein kinase-1)
- Ppp2r2a (protein phosphatase 2, regulatory subunit B, alpha)
- Smad7 (SMAD family member 7)
- Ppp1ca (protein phosphatase 1 catalytic subunit alpha)
- Fkbp1a (FKBP prolyl isomerase 1A)
- Tgfbr1 (transforming growth factor, beta receptor 1)
- Daxx (death-domain associated protein)
- Tgfb3 (transforming growth factor, beta 3)
- Sptbn1 (spectrin, beta, non-erythrocytic 1)
- Map3k7 (mitogen activated protein kinase kinase kinase 7)
- Wwp1 (WW domain containing E3 ubiquitin protein ligase 1)
- Dab2 (DAB adaptor protein 2)
- Camk2a (calcium/calmodulin-dependent protein kinase II alpha)
- Ctnnb1 (catenin beta 1)
- Sos1 (SOS Ras/Rac guanine nucleotide exchange factor 1)
- Cav1 (caveolin 1)
- Pard6a (par-6 family cell polarity regulator alpha)
